GO term: negative regulation of blood circulation
Species: Homo sapiens
Database: Gene Ontology annotations
Description: Any process that stops, prevents or reduces the frequency, rate or extent of blood circulation.
Identifier: GO:1903523
Synonyms: down regulation of blood circulation; down-regulation of blood circulation; downregulation of blood circulation
Parent terms: is a negative regulation of multicellular organismal process; is a regulation of blood circulation
Regulates: negatively regulates blood circulation
Child terms with annotated genes: negative regulation of heart contraction (22)
Aspect: biological process
Evidence codes: IEA electronic annotation; IGI genetic interaction; ISS sequence or structural similarity

Genes annotated directly (2):
- AGER (advanced glycosylation end-product specific receptor): involved in, IEA; ISS (occurs in cerebral cortex) PMID:12808450
- APP (amyloid beta precursor protein): involved in, IGI with UniProtKB:P22387, UniProtKB:Q62151 (occurs in cerebral cortex) PMID:12808450

Further genes annotated to more specific terms (22):
NPFF, ADCY10, FKBP1B, PIK3CG, TNF, BIN1, PDE4D, MIR30E, MIR208A, ADRB3, AGTR2, ZC3H12A, SPTBN4, GJD3, SPX, ATP1A2, TAC1, PLN, MIR26A1, SRI, RNLS, GRK2
